Carey-Fineman-Ziter syndrome 1
Danio rerio, Alliance of Genome Resources disease annotations

A Carey-Fineman-Ziter syndrome characterized by hypotonia, Moebius sequence (bilateral congenital facial palsy with impairment of ocular abduction), Pierre Robin complex (micrognathia, glossoptosis, and high-arched or cleft palate), delayed motor milestones, and failure to thrive that has material basis in homozygous or compound heterozygous mutation in the MYMK gene on chromosome 9q34.

Identifier: DOID:0061115
Synonyms: CFZS1
Parent terms: is a autosomal recessive disease; is a Carey-Fineman-Ziter syndrome
Evidence codes: IEA electronic annotation

Associated genes (1):
- mymk (myomaker, myoblast fusion factor): implicated via orthology, IEA based on MYMK (Hsa)
